# rno-miR-343

Organism: Rattus norvegicus
Source: miRDB v6.0
Method: targets predicted by MirTarget, scored from 50 to 100; a score above 80 is most likely real

Predicted targets, score 80 to 90 (43):
- Abcd2 (ATP binding cassette subfamily D member 2)
- Ambra1 (autophagy and beclin 1 regulator 1)
- Apln (apelin)
- Ark2c (arkadia (RNF111) C-terminal like ring finger ubiquitin ligase 2C)
- Bace1 (beta-secretase 1)
- Cd93 (CD93 molecule)
- Cish (cytokine inducible SH2-containing protein)
- Crhr1 (corticotropin releasing hormone receptor 1)
- Csf1 (colony stimulating factor 1)
- Desi2 (desumoylating isopeptidase 2)
- Dock6 (dedicator of cytokinesis 6)
- Emx2 (empty spiracles homeobox 2)
- Fam32a (family with sequence similarity 32, member A)
- Ganab (glucosidase II alpha subunit)
- Il22ra1 (interleukin 22 receptor subunit alpha 1)
- Kcna7 (potassium voltage-gated channel subfamily A member 7)
- Kdm2a (lysine demethylase 2A)
- Limd1 (LIM domain containing 1)
- Med9 (mediator complex subunit 9)
- Necap1 (NECAP endocytosis associated 1)
- Nfasc (neurofascin)
- Nsd1 (nuclear receptor binding SET domain protein 1)
- Pcyox1l (prenylcysteine oxidase 1 like)
- Ppp3ca (protein phosphatase 3 catalytic subunit alpha)
- Rdh13 (retinol dehydrogenase 13)
- Rhbdl3 (rhomboid like 3)
- Rnf215 (ring finger protein 215)
- Sacm1l (SAC1 like phosphatidylinositide phosphatase)
- Scmh1 (Scm polycomb group protein homolog 1)
- Senp7 (SUMO specific peptidase 7)
- Sirpa (signal-regulatory protein alpha)
- Slc24a2 (solute carrier family 24 member 2)
- Slc9a9 (solute carrier family 9 member A9)
- Smg7 (SMG7 nonsense mediated mRNA decay factor)
- Snx27 (sorting nexin 27)
- Sorbs3 (sorbin and SH3 domain containing 3)
- Srsf6 (serine and arginine rich splicing factor 6)
- Syngap1 (synaptic Ras GTPase activating protein 1)
- Tspan9 (tetraspanin 9)
- Uck1 (uridine-cytidine kinase 1)
- Wipi2 (WD repeat domain, phosphoinositide interacting 2)
- Zfp395 (zinc finger protein 395)
- Zfp612 (zinc finger protein 612)

Predicted targets, score 90 to 100 (15):
Gpr176, Gtpbp2, Tmtc2, Lratd1, Inhbb, Fkrp, Capn15, Kbtbd11, Mylk, C2cd2, Aqp1, Adgrl1, Speg, Edn1, Klhl29
